Organism: Mus musculus
Source: TFLink, small- and large-scale evidence

Targets (10):
Bmp2, Col2a1, Creld2, Dsg4, Id2, Id3, Ifi204, Nr2e1, Ovol2, Smad6

Transcription factor: Smad5 (SMAD family member 5)
